Organism: Drosophila melanogaster
Source: FlyEnrichr library GO Biological Process GeneRIF
Set type: genes linked to the term through PubMed papers that mention both

Genes (12):
mir-7, mir-964, up, mir-9a, mir-980, Met, Rbfox1, jhamt, mir-305, N, mir-125, Drs

Gene set: miRNA metabolic process (GO:0010586)
